Organism: Homo sapiens
Source: DisGeNET, all sources
Class: Neoplastic Process

Score below 0.1, mostly text-mined (16):
- BCL2 (BCL2 apoptosis regulator)
- BCL6 (BCL6 transcription repressor)
- MS4A1 (membrane spanning 4-domains A1)
- CD33 (CD33 molecule)
- CDKN2A (cyclin dependent kinase inhibitor 2A)
- CDKN2B (cyclin dependent kinase inhibitor 2B)
- JUNB (JunB proto-oncogene, AP-1 transcription factor subunit)
- RPE65 (retinoid isomerohydrolase RPE65)
- UVRAG (UV radiation resistance associated)
- TCL1A (TCL1 family AKT coactivator A)
- CDR3 (Cerebellar degeneration-related autoantigen-3)
- TP63 (tumor protein p63)
- TCL1B (TCL1 family AKT coactivator B)
- CKAP4 (cytoskeleton associated protein 4)
- CD274 (CD274 molecule)
- KRT20 (keratin 20)

Disease: Primary cutaneous B-cell lymphoma
UMLS: C1274310
